RPS6KB1 (ribosomal protein S6 kinase B1)
Homo sapiens, KEA3, STRING.bind library

Content: physical partners from STRING

Interacting proteins (32):
BCL2L11, TARBP2, POLDIP3, RPTOR, PRKX, GLI1, DKC1, PRKACG, TERT, PIN1, TSC22D3, TRAF4, MTOR, PRKACB, RPS6KB2, PRKAA1, PDPK1, EIF3F, PPP1R9B, PTEN, PTGES3, EIF4EBP1, TSC22D2, TSC22D4, AKT1,
TSC22D1, PRKACA, PPP2CA, HSP90AA1, PPP1R9A, MXI1, PRKAA2
